Disease: spondyloepimetaphyseal dysplasia, Li-Shao-Li type
Species: Rattus norvegicus
Database: Alliance of Genome Resources disease annotations
Description: A spondyloepimetaphyseal dysplasia that is characterized by childhood-onset defective skeletal development, including disproportionate short stature with relatively short lower limbs, limited joint flexion, premature osteoarthritis-like changes in weight-bearing joints, and low bone mass and that has material basis in heterozygous mutation in the CCN2 gene on chromosome 6q23.
Identifier: DOID:0051046
Synonyms: SEMDLSL
Parent terms: is a spondyloepimetaphyseal dysplasia
Evidence codes: IEA electronic annotation

Associated genes (1):
- Ccn2 (cellular communication network factor 2): implicated via orthology, IEA based on CCN2 (Hsa)
